Set: SHMAC5
Species: Homo sapiens
Database: Harmonizome dataset DepMap CRISPR Gene Dependency
Description: Prostate Adenocarcinoma cell line (Cancer Dependency Map)
Link: https://depmap.org/portal/cell_line/ACH-001649
Set type: cell line
Association: gene-cell line associations by sensitivity of cell line to gene knockdown
Measurement: relative cell proliferation

Genes (343):
NOX4, MMP10, PLAAT3, CBX4, LRRC55, BMI1, TRIM77, TRH, EPB41L5, SLC7A6, CLDN17, PHF19, EML3, TUSC1, PTK2B, EDDM3A, MCM8, KSR2, CCSER1, NCALD, ARHGEF40, NDN, KLK9, MKRN3, SPTBN5,
CST6, MTRR, OR5B21, TBC1D1, AGTPBP1, CD1C, FOLH1, SLC22A9, SDC3, CYP4F22, GOLM1, SIM1, KIRREL1, OR4C6, TIGIT, CYTIP, NAT14, GSN, FZD3, KLK6, VSTM5, ZNF20, AFP, CEP41, SLC25A48,
ECM1, PLAAT5, MS4A8, NDRG2, OR4X1, PLAAT4, SLC22A12, UBE3A, KLF8, MMP15, AHNAK, TRIM69, ANK3, HAS1, RAG1, KLK14, SLC22A8, SESN3, TMPRSS11E, CARMIL3, KRTAP26-1, PLEKHB1, DENND6B, PPP3R2, DEFB124,
NPR2, DPP3, SIAH3, MTR, TRPC7, GNAO1, CCDC77, MAJIN, TMEM119, AMBN, CAMTA2, PTPRB, PLEK, CABS1, NLRP13, NPAS4, OR52B6, TCTN1, ABCC12, ROBO1, RING1, PRAM1, CCDC159, VWA3B, LDB3,
KCNH6, POU5F2, OR4K15, MACIR, BOC, GABRG3, TAPT1, GPR32, TMEM74B, MBL2, DNAJB8, EPB42, OR51V1, HMGB4, OR5AS1, ARR3, SLC22A25, KRT13, PROKR1, WDFY3, ADCY1, CBLIF, CD33, USP48, DRC5,
OR10Q1, OTUD1, PRKACG, CD96, MATK, CAMK1G, RAB6B, WFDC9, SPR, GK2, GPR153, ZNF479, TMEM163, CD1E, MEGF8, MYH3, GSC2, RHAG, DCSTAMP, WDR72, NEFH, OR1L8, TMTC1, ZFP90, RTN1,
PPDPFL, VPS37C, ASF1A, FAM13C, TLE1, PI15, GGT5, EZH2, GRB10, EMP2, TNR, BANF2, KPNA6, GRK7, MMACHC, ENTREP2, ZBTB43, HERC2, CUX2, DEFB116, EFHB, PRR5L, TMEM54, TLR4, PALD1,
C14orf93, SCAF4, PXDNL, KCND3, GSTM2, ATG2A, FMO1, CRHBP, BSND, RBMXL3, HBS1L, TBC1D16, NEXMIF, OR5T1, FOXB2, TSACC, FABP1, GCM1, DUS3L, GPRIN3, SCGB1D4, ZBTB8B, LGALS12, ACKR1, ADPRH,
CMAS, KLK3, TREM2, NPTX2, ASXL1, FRG2C, SLC22A3, LBX1, OR51I2, GPRC6A, TM7SF2, DCN, RCOR2, SLC28A3, CCL2, ZSWIM5, FYB2, OR6A2, OR10W1, PDGFB, ZAP70, ADH5, DCAF6, TXNDC9, WSCD2,
SHISA5, UGT2B7, SCGB1D1, CLRN1, SYNC, ATF6, CPAP, CACNA1A, IL25, FRMD3, ANG, SLC8A3, PVALB, FAM222A, OLFM4, OCA2, JMJD1C, KRTAP5-9, EEIG1, KRT32, DOK1, ADAM30, DOCK6, BMP4, ADIPOR1,
LRRC32, CA1, CCDC182, ANKS4B, ZBTB7A, EGFR, CFAP144, RBM18, TRO, SLC25A20, FAM168A, GNPNAT1, DNAI2, THNSL2, ROCK1, OTUD7A, OR1J4, FAM162B, AMPD2, ENAM, HOXB1, TMEM98, FCRL6, RMDN3, CRIPT,
C1QTNF4, FERMT3, CYP8B1, FOXM1, SLC35G3, BPIFB4, GPR6, MOG, VSIG10, CA4, PHF1, AHSP, GZMH, FUT4, FOXN4, TMEM215, CCL7, COL9A1, KRCC1, DCAF4L1, EPSTI1, ZNF236, ZPLD1, GPR179, PROKR2,
RIMS3, C19orf25, HPCAL4, OR4D9, DRC7, TBC1D30, BFSP2, FANCI, KCNJ9, CD101, CHRM1, HSPA13, CTNNA2, TRPV2, OR4D6, GDA, CRABP2, MTA2, G6PC2, ALKAL1, OR4D1, LONRF2, HDGFL1, HELZ, PRKG1,
KRT37, ANKFN1, FAM171A2, CSN2, CDHR3, CABP2, CARD18, CTSF, ENGASE, CCDC83, MMP27, MNDA, ZBTB20, PSMB11, MIIP, CBX8, TCIRG1, DPPA2
